Organism: Mus musculus
Source: Rat Genome Database disease ontology annotations
Evidence codes: IAGP association of genotype and phenotype; ISO sequence orthology

Genes annotated directly (14):
- Afg2a (AFG2 AAA ATPase homolog A): ISO from ClinVar PMID:28492532
- Ankrd1 (ankyrin repeat domain 1): ISO from ClinVar PMID:25741868
- Dsp (desmoplakin): ISO from ClinVar PMID:25741868
- Jup (junction plakoglobin): ISO from ClinVar PMID:25741868
- Lmna (lamin A): ISO from ClinVar PMID:19318026
- Mipep (mitochondrial intermediate peptidase): ISO from ClinVar PMID:25741868
- Myh6 (myosin, heavy polypeptide 6, cardiac muscle, alpha): ISO from ClinVar PMID:25741868
- Myh7 (myosin, heavy polypeptide 7, cardiac muscle, beta): ISO from ClinVar PMID:15769782
- Myh7b (myosin, heavy chain 7B, cardiac muscle, beta): ISO from ClinVar PMID:25741868
- Pkp2 (plakophilin 2): ISO from ClinVar PMID:21636032
- Ryr2 (ryanodine receptor 2, cardiac): ISO from ClinVar PMID:18752142
- Tafazzin (tafazzin, phospholipid-lysophospholipid transacylase): ISO from ClinVar PMID:17846786
- Tbx20 (T-box 20): ISO from ClinVar PMID:17576681
- Tnnt2 (troponin T2, cardiac): ISO from ClinVar PMID:25741868

Genes annotated directly: IAGP from MouseDO (4):
- Chd4 (chromodomain helicase DNA binding protein 4)
- Ywhae (tyrosine 3-monooxygenase/tryptophan 5-monooxygenase activation protein, epsilon polypeptide)
- Prdm16 (PR domain containing 16)
- Slc39a8 (solute carrier family 39 (metal ion transporter), member 8)

Genes annotated directly: ISO from ClinVar (4):
- Actn2 (actinin alpha 2)
- Tpm1 (tropomyosin 1, alpha)
- Pdgfrb (platelet derived growth factor receptor, beta polypeptide)
- Ttn (titin)

Further genes annotated to more specific terms (24):
- Alpk3 (alpha-kinase 3)
- Cbl (Cbl proto-oncogene)
- Ctnna3 (catenin alpha 3)
- Des (desmin)
- Dmd (dystrophin, muscular dystrophy)
- Dsc2 (desmocollin 2)
- Dsg2 (desmoglein 2)
- Eya4 (EYA transcriptional coactivator and phosphatase 4)
- Hcn4 (hyperpolarization-activated, cyclic nucleotide-gated K+ 4)
- Jph2 (junctophilin 2)
- Lama4 (laminin, alpha 4)
- Ldb3 (LIM domain binding 3)
- Mib1 (MIB E3 ubiquitin protein ligase 1)
- Mybpc3 (myosin binding protein C, cardiac)
- Mylk2 (myosin, light polypeptide kinase 2, skeletal muscle)
- Nexn (nexilin)
- Raf1 (Raf1 proto-oncogene, serine/threonine kinase)
- Rbm20 (RNA binding motif protein 20)
- Scn5a (sodium channel, voltage-gated, type V, alpha)
- Tab2 (TGF-beta activated kinase 1/MAP3K7 binding protein 2)
- Tbx19 (T-box 19)
- Tmem43 (transmembrane protein 43)
- Tnnc1 (troponin C, cardiac/slow skeletal)
- Vcl (vinculin)

Disease: left ventricular noncompaction
An intrinsic cardiomyopathy characterized by distinctive (spongy) morphological appearance of the LV myocardium.
Identifier: DOID:0060480
Synonyms: left ventricular hypertrabeculation; LVNC; ncCM; non-compaction cardiomyopathy
Parent terms: is a intrinsic cardiomyopathy; is a Isolated Noncompaction of the Ventricular Myocardium
Child terms with annotated genes: dilated cardiomyopathy 1S (10); Dilated Cardiomyopathy with Left Ventricular Noncompaction (33); Left Ventricular Noncompaction 2 (1); Left Ventricular Noncompaction 7 (1)
